# nuclease activity

Organism: Homo sapiens
Source: Gene Ontology annotations
Aspect: molecular function
Evidence codes: IDA direct assay; IEA electronic annotation; IMP mutant phenotype; TAS traceable author statement

Catalysis of the cleavage of ester linkages within nucleic acids.

Genes annotated directly (6):
- PLSCR1 (phospholipid scramblase 1): enables, IMP PMID:27206388
- DDX1 (DEAD-box helicase 1): enables, IDA PMID:18710941
- XRN2 (5'-3' exoribonuclease 2): enables, TAS PMID:10409438
- MRE11 (MRE11 double strand break repair nuclease): enables, TAS PMID:15790808; IEA
- PARN (poly(A)-specific ribonuclease): enables, TAS PMID:9736620
- DNA2 (DNA replication helicase/nuclease 2): enables, IDA PMID:21325134; IMP PMID:31478350

Genes annotated directly: enables, IEA (13):
A0AAQ5BHU3 APEX1 APEX2 ASTE1 DFFB ERCC5 EXO1 FAN1 FEN1 GEN1 SND1 USB1 ZC3H12A

Shown not to apply (1):
- NME2 (NME/NM23 nucleoside diphosphate kinase 2): enables, IDA PMID:19435876

Further genes annotated to more specific terms (205):
AEN, AGO2, AGO3, AGO4, ALKBH1, ANG, ANKLE1, ANKZF1, APLF, AZGP1, BIVM, CNOT1, CNOT2, CNOT6, CNOT6L, CNOT7, CNOT8, CPSF3, DBR1, DCLRE1A, DCLRE1B, DCLRE1C, DCP2, DCPS, DICER1,
DIS3, DIS3L, DIS3L2, DNASE1, DNASE1L1, DNASE1L2, DNASE1L3, DNASE2, DNASE2B, DROSHA, DXO, ELAC1, ELAC2, EME1, EME2, ENDOG, ENDOU, ENDOV, ENPP1, ENPP2, ENPP3, ERCC1, ERCC4, ERI1, ERI2,
ERI3, ERN1, ERN2, ERVK-10, ERVK-11, ERVK-18, ERVK-19, ERVK-25, ERVK-6, ERVK-7, ERVK-8, ERVK-9, EXD2, EXD3, EXO5, EXOG, EXOSC10, EXOSC2, EXOSC3, EXOSC4, EXOSC5, EXOSC7, EXOSC9, FASTKD5, HELZ2,
HERVK_113, HMGA1, HMGA2, Homo sapiens (human) HSALNT0375532, Homo sapiens (human) HSALNT0375533, Homo sapiens (human) ncRNA, Homo sapiens (human) ribonuclease P RNA component H1, INTS11, ISG20, ISG20L2, KHNYN, LACTB2, LAS1L, MARF1, MBD4, MBLAC1, MEIOB, MGME1, MLH1, MUS81, MYG1, N4BP1, N4BP2, NEIL1, NEIL2,
NEIL3, NME1, NME5, NME7, NME8, NOB1, NOCT, NTHL1, NUDT12, NUDT16, NYNRIN, O00370, OGG1, PAN2, PAN3, PDE12, PIWIL1, PIWIL2, PIWIL3, PIWIL4, PLD3, PLD4, PLD6, PMS1, PMS2,
PNKP, PNLDC1, PNPT1, POLB, POLD1, POLE, POLG, POLRMT, POP1, POP4, POP5, POP7, PPP1R8, PRORP, RAD50, RAD51C, RAD9A, RAG1, RBBP8, RCL1, REXO1, REXO1L1P, REXO2, REXO4, REXO5,
RIDA, RMRP, RNASE1, RNASE2, RNASE3, RNASE4, RNASE6, RNASE7, RNASE8, RNASEH1, RNASEH2A, RNASEK, RNASEL, RNASET2, RPP14, RPP21, RPP25, RPP30, RPP38, RPP40, RPPH1, RPS3, SAMHD1, SETMAR, SLFN12,
SLFN12L, SLFN13, SLFN14, SLFN5, SLX1A, SMG6, SPO11, STK31, SUPV3L1, SWT1, TATDN1, TATDN3, TOE1, TREX1, TREX2, TRIR, TSEN2, TSEN34, TSNAX, WRN, XRCC1, XRCC3, XRCC5, XRCC6, XRN1,
YBEY, ZC3H12B, ZC3H12C, ZC3H12D, ZRANB3

Identifier: GO:0004518
Parent terms: is a catalytic activity, acting on a nucleic acid
Child terms with annotated genes: endonuclease activity (147); exonuclease activity (83); DNA nuclease activity (82); RNA nuclease activity (141)
